# MORC3

Organism: Homo sapiens
Source: Harmonizome dataset Pathway Commons Protein-Protein Interactions
Set type: interacting protein
Association: protein-protein associations from low-throughput or high-throughput protein-protein interaction data
Measurement: association by data aggregation

MORC family CW-type zinc finger 3. This gene encodes a protein that localizes to the nuclear matrix. The protein also has RNA binding activity, and has a predicted coiled-coil domain. [provided by RefSeq, Jul 2008] (NCBI Entrez Gene Database, 23515)

Genes (69):
- AGGF1 (angiogenic factor with G-patch and FHA domains 1)
- AMBRA1 (autophagy and beclin 1 regulator 1)
- ARB2A (ARB2 cotranscriptional regulator A)
- CIZ1 (CDKN1A interacting zinc finger protein 1)
- CREB3L2 (cAMP responsive element binding protein 3 like 2)
- CTTNBP2NL (CTTNBP2 N-terminal like)
- DCAF7 (DDB1 and CUL4 associated factor 7)
- DEFA1 (defensin alpha 1)
- DYNC1H1 (dynein cytoplasmic 1 heavy chain 1)
- DYNC1I2 (dynein cytoplasmic 1 intermediate chain 2)
- DYNC1LI1 (dynein cytoplasmic 1 light intermediate chain 1)
- DYNC1LI2 (dynein cytoplasmic 1 light intermediate chain 2)
- DYNC2I1 (dynein 2 intermediate chain 1)
- DYNC2I2 (dynein 2 intermediate chain 2)
- DYNLL1 (dynein light chain LC8-type 1)
- DYNLL2 (dynein light chain LC8-type 2)
- DYNLRB1 (dynein light chain roadblock-type 1)
- EML3 (EMAP like 3)
- FBXO30 (F-box protein 30)
- FBXO38 (F-box protein 38)
- GLCCI1 (glucocorticoid induced 1)
- GPHN (gephyrin)
- HDAC2 (histone deacetylase 2)
- HMMR (hyaluronan mediated motility receptor)
- IFFO2 (intermediate filament family orphan 2)
- KANK1 (KN motif and ankyrin repeat domains 1)
- KANK2 (KN motif and ankyrin repeat domains 2)
- KDM1A (lysine demethylase 1A)
- KNSTRN (kinetochore localized astrin (SPAG5) binding protein)
- KPNA2 (karyopherin subunit alpha 2)
- LTF (lactotransferrin)
- MASTL (microtubule associated serine/threonine kinase like)
- MOB4 (MOB family member 4, phocein)
- MPO (myeloperoxidase)
- MTPAP (mitochondrial poly(A) polymerase)
- NEK9 (NIMA related kinase 9)
- NRF1 (nuclear respiratory factor 1)
- PDCD10 (programmed cell death 10)
- PIGR (polymeric immunoglobulin receptor)
- PIP (prolactin induced protein)
- PPP2CA (protein phosphatase 2 catalytic subunit alpha)
- PPP2CB (protein phosphatase 2 catalytic subunit beta)
- PPP2R1A (protein phosphatase 2 scaffold subunit Aalpha)
- PRKAR2A (protein kinase cAMP-dependent type II regulatory subunit alpha)
- RAD23A (RAD23 nucleotide excision repair protein A)
- RCOR1 (REST corepressor 1)
- RCOR3 (REST corepressor 3)
- ROR1 (ROR family WNT receptor 1)
- SACK1D (scaffolding CK1 anchoring protein D)
- SKP1 (S-phase kinase associated protein 1)
- SPAG5 (sperm associated antigen 5)
- STK25 (serine/threonine kinase 25)
- STRIP1 (striatin interacting protein 1)
- STRN (striatin)
- STRN3 (striatin 3)
- STRN4 (striatin 4)
- SUMO2 (small ubiquitin like modifier 2)
- TBC1D1 (TBC1 domain family member 1)
- TBC1D4 (TBC1 domain family member 4)
- TLK1 (tousled like kinase 1)
- TLK2 (tousled like kinase 2)
- TP53BP1 (tumor protein p53 binding protein 1)
- TRIM21 (tripartite motif containing 21)
- TRPS1 (transcriptional repressor GATA binding 1)
- UBC (ubiquitin C)
- ZMYM2 (zinc finger MYM-type containing 2)
- ZMYM3 (zinc finger MYM-type containing 3)
- ZMYM4 (zinc finger MYM-type containing 4)
- ZNF609 (zinc finger protein 609)

Link: http://www.ncbi.nlm.nih.gov/gene/23515
